GO term: establishment of protein localization to juxtaparanode region of axon
Species: Gallus gallus
Database: Gene Ontology annotations
Description: The directed movement of a protein to the juxtaparanode region of an axon.
Identifier: GO:0071206
Synonyms: establishment of protein localisation to juxtaparanode region of axon
Parent terms: is a establishment of protein localization
Aspect: biological process
Evidence codes: IEA electronic annotation

Genes annotated directly (1):
- CNTN2 (contactin 2): involved in, IEA
